# OPM2

Organism: Homo sapiens
Source: Harmonizome dataset CCLE Cell Line Gene Expression Profiles
Set type: cell line
Association: gene-cell line associations by differential expression of gene across cell lines
Measurement: gene expression by microarray

High expression (749):
IGLV3-25, MAGEB18, KCNN3, ARHGEF12, USP6, FAM218A, METTL25B, EDEM3, SPTY2D1, BCLAF3, STIM1, CCDC159, LY9, KLHL20, GHITM, PYROXD1, DNAJC1, ATF6, STBD1, MIA2, ARMCX3, FLRT1, SCARB2, LONP1, LOC100506469,
HAX1, UFL1, INHBE, METTL18, ASF1A, HAGH, DESI1, ERCC4, TMED2, NBEAL1, ABCD2, PLRG1, TRAM1, CPEB3, PLD4, PREPL, SLC10A7, EYA1, SERP1, TRPM8, FBXO40, OCLM, RBBP6, SLC23A1, RNF170,
LCORL, INSR, GON4L, ARF1, DNAJB9, AARS1, SRRM5, RNF187, FGFR3, ARHGEF2, TMEM168, UBE2K, LOC100129917, TIPRL, SLC1A5, SNTB2, PPM1M, UFM1, LOC340107, HNRNPU, FANCD2OS, LTAP1, GATAD2B, COMMD3, LOC100507670,
MYH1, PRKAG3, PDE3B, MALAT1, ISM2, WBP2NL, VAMP2, LINC02877, ZBTB37, UBXN4, PCF11, INPP4A, MYBPC2, KIF21B, SUB1, GRSF1, NSD2, PMM1, LINC00304, ATAD1, EPC1, CHTOP, HBD, EPRS1, TK2,
SEC63, ENAM, PAQR6, FGF21, TSEN15, SNX18, BMF, PYCR2, CACYBP, CDC73, PLEKHH3, GRIK4, COL24A1, CFAP53, ALDH1L2, MACROD2, DXO, GORASP2, WDR64, FAM209A, BEX5, UBA5, UFC1, LOC388692, HTR1B,
PTEN, SLC25A20, CCR1, PEX11B, OSTC, RFX1, ASH1L, SSR2, GAS2, S100PBP, EAF2, ZCCHC8, RELN, CASP8, PM20D2, VPS35L, OR2K2, CDNF, HOOK3, ALDH6A1, STAT2, BET1L, CCPG1, TTLL7, TMCO1,
MORC1, MAGEC1, CDYL, GABRB2, LIN52, MID1IP1, TNFRSF17, FAM89B, MRPS14, YY1AP1, LCA5L, GUCY1A1, UHMK1, DCAF4L1, PRDM1, ARHGAP30, DICER1-AS1, MEF2C, LIME1, ANP32E, GPR63, CISD2, CD48, OGFOD2, FBH1,
TMEM232, B4GALT3, ZNF213, LOC100507501, SRPRA, OGT, ZEB1-AS1, JCHAIN, SLAMF7, C19orf73, ZBP1, CCDC163, RNF113A, APOBEC4, UBXN2B, CCT6B, XPOT, DEDD, RNF10, JSRP1, ATG4C, MIR4453HG, BCOR, RNF32, GPRC5D,
SPCS2, MAGT1, GOLPH3L, SMAD1, HERPUD1, SF3B5, USP21, FLJ31104, FBXO16, BIN2, THUMPD1, MED18, CYP2R1, UBALD2, UTP3, GPR171, CHIC1, ZNF44, AFG2A, SPATS2, DPM1, TBCEL, DGKH, DYRK4, TIGD7,
CSTF2T, TMEM218, SPCS1, SEC24D, EHBP1L1, BCDIN3D, AGA, APOL6, CD28, ERN1, ARIH2OS, PRCC, UVSSA, RPRD2, GTPBP2, CCSAP, SESN2, PIGM, TMX4, HECW1, SLC38A1, MPPED2, PTPRG, NEK9, NAP1L2,
P2RY6, CDK2AP2, SELENOK, CARS1, TTN, YJU2B, LOC100507530, PUS7L, STT3A, ATP1A2, OSBP, QSOX2, RAB36, TRIM52, RFPL3S, STK33, DNAAF1, LOC284632, MAGEA1, PLAC1, TSC22D3, ATG4A, PAOX, ARMC12, RO60,
TTLL1, YME1L1, WAC, CES5A, CFAP47, YTHDC1, CEACAM21, CBX4, TXNL4B, GARS1, ZNF441, IFNAR2, DCAF8, SND1-IT1, PRRC2C, TADA2B, DMRTC2, PPP1R10, DENND4B, ASB16-AS1, LOC646762, TMEM258, PMVK, LUC7L2, LMBRD2,
PDILT, SSR1, KRTCAP2, FMNL1, HYCC2, ZC3H12B, KIAA1217, ZMYM5, ANKDD1A, PLPP5, PABIR1, PROSER3, IRF4, ZBTB38, EPCIP-AS1, PTP4A3, NCOA2, CDK13, TOR3A, PKD1L1, SDHC, LMAN1, ATP6V0A1, DENND1B, LOC100147773,
ITM2C, TARS1, FICD, KHDC4, NUMB, SREBF1, XIAP, DPY19L2P3, LEFTY2, LRRC39, KMT2C, OAZ1, CASP10, CARF, USP2, FNDC3A, SRPRB, MINDY1, LOC100505776, C6orf62, CNTN5, TBL1X, CFAP70, MIB1, ERVK13-1,
ANGEL2, ZMAT1, BEST1, TDO2, CFAP97, ST8SIA4, G3BP2, PPP1R15B, UBE2D3, LIMD1, TAF1, NRDC, GON7, CCR10, GTF2F1, CCAR1, SLC25A45, ITGB7, MYOM2, PCMTD1, KANSL1L, TRMT10A, RERGL, DCC, ALKBH5,
CPAP, TMED10, HSPA13, DRC3, LOC339352, ATOSA, MMGT1, KCTD18, IL21, PHF8, PDIA2, DIP2C, TRAF6, STK4, LINC01590, SCAMP3, C1orf21, TMC8, TOMM40L, CREG1, SRSF8, ELMOD2, RHBDD1, WDR44, SWT1,
ZNF862, TARS2, FAM114A2, CYP26A1, SF3B2, HYOU1, FBXW7, GABRR2, HBB, SDE2, CREB3L2, KLF13, FLJ25758, PLAGL2, AGO3, TAFAZZIN, NADK2, OCIAD1, GALM, TUBE1, KCTD3, DOK2, RTN3, HMGN5, NARS1,
MTM1, SUCO, CASP3, TMOD4, SPCS3, SLC7A1, EFCC1, ZC2HC1B, PIH1D2, UPP2, GPRIN3, TIGIT, CLCN3, CDC14C, XK, ADD1, SSR4, SSR3, EXOC8, GPR108, PPOX, TMEM209, TUT7, IGLL3P, CECR3,
TADA1, HIPK3, STX5, TMEM182, XBP1, WDR17, SETD1B, PRMT9, CFAP92, TES, CEP350, NLRP14, OLAH, RAB28, MANF, OR5P2, FAM30A, IRF2BPL, CLEC7A, DEFB132, ZNF839, TIMM44, GUSBP11, BLTP1, AMPD1,
GORAB, SP1, CLEC1A, DLEU2, PIP4K2A, BICRAL, ZC3H6, PSMD7, SEC61G, ANKRD12, SEC61B, CFAP44, RNF103, PGBD2, CLK2, LMO4, SEC61A1, ZNF37A, NUDT17, SMARCA5, FPGT, FKBP11, SEL1L, FNIP2, ZNF830,
KLHDC7B, ARFGEF2, GTSF1, ARMCX5-GPRASP2, AIG1, AMIGO3, POLR3GL, GOT1, DNAJC3, UBAP2L, RBM33, AIMP1, PGPEP1, BMP6, PI4KB, ZMYM2, UAP1, MR1, PET100, DNAJC16, ENSA, ASB2, ANGEL1, SLCO4C1, CTSO,
MON1B, LDLRAP1, CPNE5, DDX24, HSD3B2, USH2A, SLC16A7, USP22, TNN, IL10RA, SNHG6, NFIL3, RGS16, LOC100506606, PIM2, ETV3, FUT1, TLE3, PPM1K, MAPKAPK2, OXSM, MEF2D, PP12719, IGFLR1, POT1,
USP14, SECISBP2, DUSP28, C9orf43, ARID1A, GUF1, CEP57, KMT2E, CTR9, TMEM198B, GARIN1A, PKP2, HARBI1, ATF7, ZNF222, NBR2, ARID2, ENDOU, FHIT, HTR2C, GABRG1, COL4A3, CDKN1B, BRD10, C11orf71,
PLCXD2, C21orf91-OT1, SEC24B-AS1, SMIM19, TRAV13-1, ADAM20, CCND2, PSPH, ASZ1, TMEM33, LINC01618, CCR3, C9orf57, MPC1, SYVN1, GNG7, HSD17B12, USP38, FCRL4, ADGRD1, MST1L, MAP1LC3B, SNX19, COPE, ADORA2A,
TDRKH, PHF21A, KLHL12, CNOT6L, CHD4, RBBP5, PHYKPL, THAP5, RCOR3, ARL5B, CYP19A1, COX18, MSTN, EP300, DUSP22, HHATL, MMP20, MAN1A1, TAS2R16, BLOC1S6, PYGO2, ETFDH, FAR1, NDUFAF4, RAPGEF2,
ARHGAP21, LAMTOR2, DPYS, PABPC4, FBXO8, ABI1, DPM3, ZNF275, HRG, RNPEPL1, LRRC4C, SCN4A, RRAGD, EMD, MBD4, SCN2A, RAD17, GRM7, DTWD1, SLC50A1, GRIK1-AS2, BOD1L1, MYH15, BTG1, AGK,
TMEM268, XRN1, MINPP1, NFE2L1, C21orf91, IRAK4, NLRP11, ANKFN1, HCFC2, KCNJ14, ARHGAP4, SAMD12, ALG2, SEC23B, XKR6, ARHGEF9, LRRC46, GGACT, PSMC2, LOC100505835, RCHY1, C4orf46, MAP10, CDIP1, ODR4,
UBE2Q1, TAS2R9, GRK6, PLAG1, ANKRD13C, POGK, ZNF75D, TMEM135, OGA, GRM3, STRBP, RAB40A, GPANK1, XIST, TSPAN33, GPR75, DDX59, CTAG2, UBE2J1, LOC100131347, MAF, MIA3, RAB3GAP2, FOXO3, ERC1,
CDH9, CAMKK2, LOC100131691, SMARCAD1, UNC13B, CYTH2, CHD2, TMEM192, PLAAT2, NXT2, MMUT, MBNL1, TENT5C, ZNF622, DRICH1, LINC02145, DCST2, PTPRT, TRMT1L, CASP6, ATP6V1G2, UBE2E1, EIF2AK3, LGALS14, JMY,
CLHC1, LOC100131564, USO1, NIT1, FAIM, CHAC1, SETBP1, EIF1B, TEX11, DYNLRB2, N4BP2, TAS2R1, CCDC39, DET1, INO80D, SKA1, TXNDC11, LOC100506585, KRTAP1-3, COPA, RAB3D, CLPTM1L, LOC100507201, CDC42SE1

Low expression (291):
ZSCAN21, PSMB6, WDR77, WARS2, TTC27, GNAI3, CFAP36, TMEM44, RUSC1, MRPS6, SERINC5, KIFBP, ACAD9, ARPC1B, BRD8, PUF60, DHRS7, GRN, SNX8, PAFAH1B3, DPP7, MALSU1, SLC5A3, BCAS2, WDR47,
SPTLC2, NAT14, SCRIB, CASKIN2, BOD1, DDX20, ATP1A1, ATP5PB, PAGE5, PHB1, IFT56, C8orf82, MTCH1, TXNDC17, PDLIM7, PCP4, RNF216, ZNF579, PRDM10, UNC119, ACOT7, LAMTOR5, GSTO1, AGTRAP, PACSIN2,
SLC20A1, GEMIN5, CPSF1, FAF1, DTX3, MOV10, CORO1B, STRIP1, C1orf216, ZNF77, BCL7C, RUFY1, SPAG7, NUDT15, METTL1, SOCS1, FLNB, OGFOD3, PHTF1, VAT1, MICAL2, TNNI2, LINC00327, CDK2AP1, CCDC24,
CHRNA4, GSS, PSMG3, CHRNB1, GFUS, DGAT1, AHCYL1, ARMC1, TIMMDC1, WIPI2, MRPL47, RARS1, PRXL2B, CIDEB, HSPH1, ADRA2C, ROGDI, TRIM33, SMYD2, PKM, GPS2, PPT2, GPSM2, TMEM42, BRAT1,
STAG3L4, PANK1, GLRX3, QTGAL, IFNGR2, PLOD1, COPS6, ANO8, TLCD3A, GLO1, PKN3, NUDCD1, GJB5, DCLRE1B, AAMP, WDFY2, MAML1, MRPL52, PGLS, TP53I3, PTPRJ, TFRC, STXBP3, ZMYM1, INPP5A,
STRA13, SNF8, NSUN5, MCUB, DAGLB, DPF1, INHA, PRDX1, DOCK6, RAP1A, POGLUT1, PCDHA5, HSPA8, ZNF83, SGPP1, TRBV24-1, GNPNAT1, ITGAE, NOP9, MRPS28, HACD3, CSE1L, PISD, CCNQ, SUN1,
DPH5, C14orf119, SQSTM1, CCL22, PTGR2, DNAJA1, RTKN, CDKN2C, SCCPDH, NRDE2, SAV1, LTBP3, HDAC3, SOX8, NDUFAF6, RGS19, LIMS1, NPDC1, AHDC1, KIAA1191, WDR3, SLC2A6, WNT3, TMX1, HDHD3,
PBX4, TYSND1, ID3, GPX4, PSAT1, POLE2, DUSP14, ZDHHC1, CD180, CD99, CTSL, SFXN3, CLEC10A, KRT13, BCAS4, CDC23, AP3M2, SPACDR, XAGE3, NFU1, CRIPT, PRR19, PFKL, PDRG1, TMEM121,
DNAAF5, HK1, FPGS, PRMT2, BAG2, NEDD8, ADNP2, LYSMD2, CEP128, PNKD, HGC6.3, TRIM3, SHCBP1L, CKB, ORC4, TONSL, PGBDF, AIFM2, NLRP6, DCAF13, SMURF1, SNX6, PARP12, DOC2A, FKBP3,
DGKQ, PTDSS2, CIITA, SNX32, MTERF3, POMT1, SERPINA10, MGST2, ZNF846, TSPO, MGAT4B, DGCR2, SLC25A30, SLC25A13, COPRS, NENF, DRC12, UBTD2, TMC1, BID, MAP3K6, OSR2, PCDHA2, SMAGP, NRBP2,
MACROH2A1, RELL2, ZNF629, RPRML, MAST2, ZNF197, PNMA1, C2CD2, DIS3L, SNTA1, RABGEF1, ZNF514, TRIM17, DOCK7, EIF2AK1, SPATA1, CRYBA4, IGHV3-73, POLR1A, GCOM1, PSMD2, FNDC11, AP4B1, CSH1, RFC2,
DENND5A, ZBTB47, SMIM3, AKAP4, EXOSC4, CARD19, DENND2B, ARRDC2, USP39, CBY2, CSRP2, SPEG, PACSIN3, BMAL2, DDX53, IAH1
